microRNA set: Rasa1
Species: Mus musculus
Database: miEAA, miRTarBase mature

microRNAs (4):
- mmu-miR-223-3p
- mmu-miR-9-5p
- mmu-miR-1a-3p
- mmu-miR-17-5p
